# Fragile teeth

Organism: Homo sapiens
Source: Human Phenotype Ontology gene annotations

A tendency of teeth to fracture as manifested by a history of repeated fracture of the dental enamel without adequate trauma.

Genes with this phenotype in their diseases (2):
- FBXO22 (F-box protein 22): Tayoun-Maawali syndrome (OMIM:621184, 1/15)
- TNFRSF11A (TNF receptor superfamily member 11a): familial expansile osteolysis (OMIM:174810)

Identifier: HP:0025124
Synonyms: Enamel with tendency to chip; Spontaneous tooth fracture
Parent terms: is a Abnormal dental morphology
